# smooth muscle cell-matrix adhesion

Organism: Bos taurus
Source: Gene Ontology annotations
Aspect: biological process
Evidence codes: IEA electronic annotation

The binding of a smooth muscle cell to the extracellular matrix via adhesion molecules.

Genes annotated directly (1):
- DDR1 (discoidin domain receptor tyrosine kinase 1): involved in, IEA

Identifier: GO:0061302
Parent terms: is a cell-matrix adhesion
